Organism: Homo sapiens
Source: Harmonizome dataset TISSUES Text-mining Tissue Protein Expression Evidence Scores
Set type: tissue
Association: protein-tissue associations from automated text-mining of biomedical literature
Measurement: association by text-mining

Genes (161):
AGAP2, MT-ATP8, PARVA, EPGN, ITFG1, USP9X, FRY, GYS2, CBLIF, MICAL2, RARA, POLD1, GYS1, PEX3, HOOK1, NAXE, ACOT13, RPL37, GPI, APLF, RRAGB, GPD1L, STAB2, NDUFV2, DVL2,
NPS, IGBP1, ALPG, ALPL, ALPP, WIPI1, PPY, CDCA8, IARS1, FBF1, KYAT1, PEX1, HPGDS, UBR5, G6PC1, MDH1, UBP1, CALR, PEX2, TOM1, GSTM2, ABRA, IL17RB, TYMS, NNT,
UBE2A, GNRH2, PIWIL1, TRPV6, LGALS7, DECR1, EML1, SERPINA3, IL5, CTSV, ST6GALNAC1, ARG1, MDH2, GAPDH, SLC9A2, RETNLB, SLC9A9, NT5E, TAC1, STAT6, NPY, HAGH, RDX, TECR, ACP3,
HK1, TFEB, BACE2, CTSL, EMP2, PKM, SLC9A5, SLC9A6, GYG1, PYGB, PYGL, WRNIP1, FN1, CD79A, PYGM, MGAT4C, MSN, CDO1, AASDHPPT, PYY, AGO1, MRC1, EPX, ACAA1, C5,
HSPB7, CTSA, ARHGAP18, CCL26, IL31, MGAM, ACHE, PFKM, CCL11, STARD13, LSR, GAST, GSTA3, GSTA4, GSTA2, ATG12, GMPS, GSTA1, CCL22, PKLR, USH2A, UPP1, LGMN, SLC35B2, MLN,
DNAH8, ACOT7, PTGFR, EZR, TSPO, TPM1, WNT3A, CBL, CCL24, SLC9A1, NAA50, GLB1, BCHE, ADAR, LARGE1, GRP, IFITM2, SERPINB1, SLC9A3, MANBA, PIK3C2A, TAPBP, INS, CD4, IL4,
RPSA, IL12B, G6PD, CTSC, AKAP13, GSR, CTSH, RFXANK, TST, FZD1, S100B

Gene set: cestode
Any of a class (Cestoda) of bilaterally symmetrical flatworms parasitic especially in the intestines of vertebrates. (BRENDA Tissue and Enzyme Source Ontology, BTO_0005278)
